Organism: Homo sapiens
Source: DSigDB
Evidence: PubChem bioassay activity

Targets (5):
- CYP1A2 (cytochrome P450 family 1 subfamily A member 2)
- CYP2C19 (cytochrome P450 family 2 subfamily C member 19): Potency 5.0119 uM; Potency 7.9433 uM
- CYP2C9 (cytochrome P450 family 2 subfamily C member 9): Potency 10.0 uM
- CYP3A4 (cytochrome P450 family 3 subfamily A member 4): Potency 15.8489 uM
- HIF1A (hypoxia inducible factor 1 subunit alpha): Potency 5.0119 uM

Compound: hesperetin
